Organism: Homo sapiens
Source: Gene Ontology annotations
Aspect: molecular function
Evidence codes: EXP inferred from experiment; IBA biological aspect of ancestor; IDA direct assay; IEA electronic annotation

Genes annotated directly (2):
- ENPP1 (ectonucleotide pyrophosphatase/phosphodiesterase 1): enables, IDA PMID:25344812; EXP PMID:28011303; IBA; IEA
- ENPP3 (ectonucleotide pyrophosphatase/phosphodiesterase 3): enables, IDA PMID:38749434; IEA

GO term: cyclic-GMP-AMP hydrolase activity
Catalysis of the reaction: cyclic GMP-AMP + 2 H2O = AMP + GMP.
Identifier: GO:0106177
Parent terms: is a hydrolase activity, acting on acid anhydrides, in phosphorus-containing anhydrides
